squamous basal epithelial stem cell differentiation involved in prostate gland acinus development
Homo sapiens, Gene Ontology annotations

The process in which a relatively unspecialized epithelial cell acquires specialized features of a squamous basal epithelial stem cell of the prostate.

Identifier: GO:0060529
Parent terms: is a glandular epithelial cell differentiation; is a stem cell differentiation; is a epithelial cell differentiation involved in prostate gland development; part of prostate glandular acinus development
Aspect: biological process
Evidence codes: ISS sequence or structural similarity

Genes annotated directly (1):
- FGFR2 (fibroblast growth factor receptor 2): involved in, ISS
